# CTNND1

Organism: Homo sapiens
Source: miEAA, NPInter mature

microRNAs (35):
hsa-miR-1229-3p, hsa-miR-1264, hsa-miR-1289, hsa-miR-145-3p, hsa-miR-181a-3p, hsa-miR-181b-5p, hsa-miR-181c-3p, hsa-miR-181d-5p, hsa-miR-26a-1-3p, hsa-miR-26a-2-3p, hsa-miR-302f, hsa-miR-3128, hsa-miR-324-3p, hsa-miR-331-3p, hsa-miR-374a-3p, hsa-miR-378a-3p, hsa-miR-379-3p, hsa-miR-411-3p, hsa-miR-4262, hsa-miR-4268, hsa-miR-4271, hsa-miR-431-5p, hsa-miR-448, hsa-miR-485-3p, hsa-miR-491-3p,
hsa-miR-493-3p, hsa-miR-544b, hsa-miR-575, hsa-miR-615-3p, hsa-miR-628-3p, hsa-miR-665, hsa-miR-671-3p, hsa-miR-6884-5p, hsa-miR-767-3p, hsa-miR-942-5p
